Organism: Homo sapiens
Source: LncTarD

Positively regulated targets (15):
- H19 (H19 imprinted maternally expressed transcript): Breast cancer, transcriptional regulation, cell proliferation(+); PMID 15985428
- LINC00668 (long independently transcribed non-coding RNA 668): Gastric cancer, transcriptional regulation, cell proliferation(+); PMID 27036039
- TINCR (TINCR ubiquitin domain containing): Gastric cancer, transcriptional regulation, cell proliferation(+); PMID 32695943
- MNX1-AS1 (MNX1 antisense RNA 1): Colon adenocarcinoma, transcriptional regulation, cancer progression(+); PMID 30362161
- SNHG3 (small nucleolar RNA host gene 3): Lung cancer, transcriptional regulation, STAT3 signaling pathway(+);cell proliferation(+);cell migration(+); Non-small cell lung cancer, transcriptional regulation, cell proliferation(+);cell migration(+);; Non-small cell lung cancer, transcriptional regulation, cell proliferation(+);cell migration(+);epithelial to mesenchymal transition(+); PMID 33292213, 31602642
- TMPO-AS1 (TMPO antisense RNA 1): Lung adenocarcinoma, transcriptional regulation, cell proliferation(+);apoptosis process(-); PMID 33293866
- LINC03144 (long independently transcribed non-coding RNA 3144): Colorectal cancer, transcriptional regulation, cell proliferation(+);cell growth(+); PMID 32127356
- LMCD1-AS1 (LMCD1 antisense RNA 1): Cholangiocarcinoma, transcriptional regulation, cell proliferation(+);colony formation(+);cell invasion(+);apoptosis process(-); PMID 30876691
- ERICD (E2F1-regulated inhibitor of cell death): Osteosarcoma, transcriptional regulation, apoptosis process(-);DNA damage(-); PMID 24168400
- SBF2-AS1 (SBF2 antisense RNA 1): Non-small cell lung cancer, transcriptional regulation, cell proliferation(+);cell migration(+);cell invasion(+);tumor growth(+); PMID 32364763
- SENEBLOC: Senescence, transcriptional regulation, senescence(-); PMID 32030426
- SNHG7 (small nucleolar RNA host gene 7): Atherosclerosis, transcriptional regulation, cell proliferation(-);cell migration(-); PMID 32603818
- RGMB-AS1 (RGMB antisense RNA 1): Papillary thyroid carcinoma, transcriptional regulation, cell proliferation(+);cell invasion(+); PMID 29687852
- SNHG1 (small nucleolar RNA host gene 1): Breast cancer, transcriptional regulation, cell proliferation(+);cell invasion(+);prognosis; PMID 34465388
- LSINCT5 (long stress-induced non-coding transcript 5): Gastric cancer, transcriptional regulation, epithelial to mesenchymal transition(+);cancer progression(+); PMID 30127643

Regulator (lncRNA or gene): E2F1 (E2F transcription factor 1)
